# mitochondrial complex I deficiency, nuclear type 14

Organism: Homo sapiens
Source: GenCC gene-disease validity submissions

Genes (1):
- NDUFA11 (NADH:ubiquinone oxidoreductase subunit A11): strong (autosomal recessive, Labcorp Genetics (formerly Invitae)) PMID:18306244 PMID:26425740; moderate (autosomal recessive, PanelApp Australia) PMID:18306244 PMID:31074871

Identifier: MONDO:0032619
